GO term: positive regulation of MHC class I biosynthetic process
Species: Xenopus tropicalis
Database: Gene Ontology annotations
Description: Any process that activates or increases the frequency, rate or extent of the chemical reactions and pathways resulting in the formation of MHC class I.
Identifier: GO:0045345
Synonyms: positive regulation of major histocompatibility complex class I biosynthesis; positive regulation of major histocompatibility complex class I biosynthetic process; positive regulation of MHC class I anabolism; positive regulation of MHC class I biosynthesis; positive regulation of MHC class I formation; positive regulation of MHC class I synthesis
Parent terms: is a positive regulation of macromolecule biosynthetic process; is a regulation of MHC class I biosynthetic process
Regulates: positively regulates MHC class I biosynthetic process
Aspect: biological process
Evidence codes: IBA biological aspect of ancestor; IEA electronic annotation

Genes annotated directly (2):
- ciita (class II, major histocompatibility complex, transactivator): involved in, IBA
- hsph1 (heat shock protein family H (Hsp110) member 1): acts upstream of or within, IEA
